Organism: Homo sapiens
Source: miEAA, GO Annotations indirect mature

microRNAs (571):
hsa-miR-5684, hsa-miR-940, hsa-miR-517-5p, hsa-miR-6836-3p, hsa-miR-6832-5p, hsa-miR-513c-3p, hsa-miR-1262, hsa-miR-216a-3p, hsa-miR-6890-3p, hsa-miR-155-5p, hsa-miR-548k, hsa-miR-3148, hsa-miR-4789-3p, hsa-miR-20b-5p, hsa-miR-6845-5p, hsa-miR-4742-5p, hsa-miR-26a-1-3p, hsa-miR-4493, hsa-miR-216a-5p, hsa-miR-141-5p, hsa-miR-6791-3p, hsa-miR-3658, hsa-miR-4430, hsa-miR-6791-5p, hsa-miR-648,
hsa-miR-4477a, hsa-miR-3666, hsa-miR-31-3p, hsa-miR-135a-5p, hsa-miR-140-3p, hsa-miR-885-5p, hsa-miR-6855-5p, hsa-miR-320a-3p, hsa-miR-375-3p, hsa-miR-579-3p, hsa-miR-3713, hsa-miR-6831-5p, hsa-miR-636, hsa-miR-3973, hsa-miR-1910-3p, hsa-miR-10a-5p, hsa-miR-6794-3p, hsa-miR-552-5p, hsa-miR-4252, hsa-miR-652-3p, hsa-miR-6848-3p, hsa-miR-150-5p, hsa-miR-503-5p, hsa-miR-7703, hsa-miR-101-3p,
hsa-miR-466, hsa-miR-548h-5p, hsa-miR-4666b, hsa-miR-18a-3p, hsa-miR-548ak, hsa-let-7b-5p, hsa-miR-6821-3p, hsa-miR-30b-5p, hsa-miR-1301-3p, hsa-miR-3194-3p, hsa-miR-4685-3p, hsa-miR-5696, hsa-miR-6501-3p, hsa-miR-4529-5p, hsa-miR-497-5p, hsa-miR-6871-3p, hsa-miR-3913-5p, hsa-miR-548n, hsa-miR-2682-5p, hsa-miR-1233-3p, hsa-miR-3130-5p, hsa-miR-423-3p, hsa-miR-567, hsa-miR-4265, hsa-miR-5011-3p,
hsa-miR-4659a-3p, hsa-miR-4762-3p, hsa-miR-202-3p, hsa-miR-320c, hsa-miR-4640-3p, hsa-miR-4490, hsa-miR-377-3p, hsa-miR-3152-3p, hsa-miR-7158-5p, hsa-miR-548ac, hsa-miR-3665, hsa-miR-520h, hsa-miR-6076, hsa-miR-676-5p, hsa-miR-6732-5p, hsa-miR-429, hsa-miR-4639-3p, hsa-miR-4256, hsa-miR-484, hsa-miR-30a-5p, hsa-miR-510-3p, hsa-miR-4780, hsa-miR-4764-3p, hsa-miR-513a-3p, hsa-miR-6807-5p,
hsa-miR-4800-5p, hsa-miR-4465, hsa-miR-4486, hsa-miR-6796-5p, hsa-miR-4269, hsa-miR-4524b-3p, hsa-miR-342-3p, hsa-miR-6124, hsa-miR-6764-5p, hsa-miR-519b-3p, hsa-miR-892a, hsa-miR-5590-3p, hsa-miR-4292, hsa-miR-4801, hsa-miR-6719-3p, hsa-miR-520g-3p, hsa-miR-211-5p, hsa-miR-4318, hsa-miR-4755-5p, hsa-miR-32-5p, hsa-miR-548bb-5p, hsa-miR-6805-3p, hsa-miR-6877-5p, hsa-miR-223-3p, hsa-miR-320d,
hsa-miR-627-3p, hsa-miR-195-5p, hsa-miR-4524a-3p, hsa-miR-6849-3p, hsa-miR-549a-3p, hsa-miR-92a-3p, hsa-miR-363-3p, hsa-miR-4278, hsa-miR-8075, hsa-miR-4526, hsa-miR-34b-5p, hsa-miR-629-5p, hsa-miR-1252-3p, hsa-miR-142-3p, hsa-miR-204-5p, hsa-miR-5197-3p, hsa-miR-6867-5p, hsa-miR-5581-5p, hsa-miR-8081, hsa-miR-4666a-5p, hsa-miR-559, hsa-miR-6790-3p, hsa-miR-5680, hsa-miR-3160-3p, hsa-miR-27b-3p,
hsa-miR-1264, hsa-miR-1225-3p, hsa-miR-340-3p, hsa-miR-423-5p, hsa-miR-1297, hsa-miR-500a-5p, hsa-miR-548z, hsa-miR-4305, hsa-miR-128-1-5p, hsa-miR-3135b, hsa-miR-30e-5p, hsa-miR-6864-3p, hsa-miR-125b-5p, hsa-miR-4781-3p, hsa-miR-3187-3p, hsa-miR-103a-3p, hsa-miR-562, hsa-miR-5006-3p, hsa-miR-26b-5p, hsa-miR-4482-5p, hsa-miR-382-5p, hsa-miR-3119, hsa-miR-520d-5p, hsa-miR-4458, hsa-miR-192-5p,
hsa-miR-320b, hsa-miR-215-5p, hsa-miR-519c-3p, hsa-let-7d-5p, hsa-miR-6880-3p, hsa-miR-6511a-5p, hsa-miR-1202, hsa-miR-203a-3p, hsa-miR-143-5p, hsa-miR-210-3p, hsa-miR-4748, hsa-miR-657, hsa-miR-149-5p, hsa-miR-24-3p, hsa-miR-130b-3p, hsa-miR-495-5p, hsa-miR-548as-5p, hsa-miR-6807-3p, hsa-miR-7108-5p, hsa-miR-193b-3p, hsa-miR-519a-3p, hsa-miR-6829-3p, hsa-miR-7-5p, hsa-miR-4701-3p, hsa-miR-181b-5p,
hsa-miR-106a-5p, hsa-miR-3613-5p, hsa-miR-297, hsa-miR-5691, hsa-miR-4503, hsa-miR-24-2-5p, hsa-miR-4310, hsa-miR-6787-3p, hsa-miR-147a, hsa-miR-346, hsa-miR-200b-3p, hsa-miR-5688, hsa-miR-4716-3p, hsa-miR-196a-5p, hsa-miR-324-5p, hsa-miR-6811-3p, hsa-miR-548y, hsa-miR-4487, hsa-miR-128-3p, hsa-miR-4423-5p, hsa-miR-24-1-5p, hsa-miR-4709-3p, hsa-miR-150-3p, hsa-miR-130a-3p, hsa-miR-6499-3p,
hsa-miR-1226-3p, hsa-miR-5087, hsa-miR-20a-5p, hsa-miR-93-3p, hsa-miR-302c-5p, hsa-miR-107, hsa-miR-106b-5p, hsa-miR-200c-3p, hsa-miR-508-5p, hsa-miR-548au-3p, hsa-miR-186-5p, hsa-miR-760, hsa-miR-15b-5p, hsa-miR-3136-5p, hsa-miR-874-5p, hsa-miR-548w, hsa-miR-125a-3p, hsa-miR-934, hsa-miR-568, hsa-miR-582-5p, hsa-miR-198, hsa-miR-6780b-3p, hsa-miR-3133, hsa-miR-215-3p, hsa-miR-5002-3p,
hsa-miR-4695-3p, hsa-miR-623, hsa-miR-4645-5p, hsa-miR-6762-5p, hsa-miR-5693, hsa-miR-513a-5p, hsa-miR-4680-5p, hsa-miR-6840-3p, hsa-miR-548h-3p, hsa-miR-548ae-5p, hsa-miR-141-3p, hsa-miR-574-5p, hsa-miR-6730-3p, hsa-miR-3122, hsa-miR-148b-3p, hsa-miR-4728-3p, hsa-miR-19a-3p, hsa-miR-3652, hsa-miR-4770, hsa-miR-6789-3p, hsa-miR-18a-5p, hsa-miR-449a, hsa-miR-3651, hsa-miR-122b-5p, hsa-miR-585-5p,
hsa-miR-1915-3p, hsa-miR-6131, hsa-miR-4772-3p, hsa-miR-5580-3p, hsa-miR-6773-3p, hsa-miR-455-5p, hsa-miR-877-3p, hsa-miR-4673, hsa-miR-625-5p, hsa-miR-6499-5p, hsa-miR-504-3p, hsa-miR-548b-5p, hsa-miR-524-5p, hsa-miR-548d-5p, hsa-miR-4755-3p, hsa-miR-1972, hsa-miR-5586-5p, hsa-miR-4793-3p, hsa-miR-15a-5p, hsa-miR-937-5p, hsa-miR-548ab, hsa-miR-7158-3p, hsa-miR-6806-5p, hsa-miR-4287, hsa-miR-142-5p,
hsa-miR-766-3p, hsa-miR-3662, hsa-miR-500b-3p, hsa-miR-187-5p, hsa-miR-4775, hsa-miR-6894-5p, hsa-miR-6736-5p, hsa-miR-199b-5p, hsa-miR-744-5p, hsa-let-7i-5p, hsa-miR-3646, hsa-miR-181d-5p, hsa-miR-424-5p, hsa-miR-129-5p, hsa-miR-3972, hsa-miR-4295, hsa-let-7g-5p, hsa-miR-605-3p, hsa-miR-218-5p, hsa-miR-205-5p, hsa-miR-6126, hsa-miR-219a-1-3p, hsa-miR-548ah-5p, hsa-miR-8055, hsa-miR-489-3p,
hsa-miR-2278, hsa-miR-3185, hsa-miR-5006-5p, hsa-miR-4731-3p, hsa-miR-6819-3p, hsa-miR-561-5p, hsa-miR-4296, hsa-miR-6715b-5p, hsa-miR-1267, hsa-miR-661, hsa-miR-3605-5p, hsa-miR-143-3p, hsa-miR-9-5p, hsa-miR-6838-5p, hsa-miR-4514, hsa-miR-548at-5p, hsa-miR-556-5p, hsa-miR-4719, hsa-miR-1827, hsa-miR-4803, hsa-miR-4322, hsa-miR-1288-5p, hsa-miR-7159-3p, hsa-miR-92b-3p, hsa-miR-301b-3p,
hsa-miR-664b-3p, hsa-miR-943, hsa-miR-301a-3p, hsa-miR-181c-5p, hsa-miR-214-5p, hsa-miR-449c-5p, hsa-miR-4284, hsa-miR-6808-5p, hsa-miR-29c-3p, hsa-miR-4659a-5p, hsa-miR-5001-3p, hsa-miR-34a-5p, hsa-miR-4429, hsa-miR-4330, hsa-miR-6890-5p, hsa-miR-3155b, hsa-miR-382-3p, hsa-miR-30c-5p, hsa-miR-3065-5p, hsa-let-7a-5p, hsa-miR-6793-5p, hsa-miR-1227-5p, hsa-miR-4439, hsa-miR-6875-3p, hsa-miR-2392,
hsa-miR-6869-5p, hsa-miR-548a-5p, hsa-miR-208a-5p, hsa-miR-6797-3p, hsa-miR-6736-3p, hsa-miR-548aq-5p, hsa-miR-3927-3p, hsa-miR-449b-5p, hsa-miR-4650-5p, hsa-miR-146b-5p, hsa-miR-3609, hsa-miR-183-5p, hsa-miR-378a-5p, hsa-miR-6827-3p, hsa-miR-548av-5p, hsa-miR-4726-3p, hsa-miR-26a-5p, hsa-miR-4485-5p, hsa-miR-217-5p, hsa-miR-4659b-3p, hsa-miR-3924, hsa-miR-302d-5p, hsa-miR-5692a, hsa-miR-29a-3p, hsa-miR-203b-3p,
hsa-miR-222-3p, hsa-miR-4796-3p, hsa-miR-128-2-5p, hsa-miR-4464, hsa-miR-4500, hsa-miR-3198, hsa-miR-34c-5p, hsa-miR-548as-3p, hsa-miR-1227-3p, hsa-miR-221-3p, hsa-miR-6759-5p, hsa-miR-3121-5p, hsa-miR-519d-3p, hsa-miR-548v, hsa-miR-3922-5p, hsa-miR-421, hsa-miR-6507-5p, hsa-miR-548ar-5p, hsa-miR-744-3p, hsa-miR-6088, hsa-miR-542-3p, hsa-miR-7114-5p, hsa-miR-32-3p, hsa-miR-8068, hsa-miR-548t-3p,
hsa-miR-4653-3p, hsa-miR-577, hsa-miR-454-3p, hsa-miR-340-5p, hsa-miR-548aa, hsa-miR-6778-3p, hsa-miR-134-3p, hsa-miR-7157-5p, hsa-miR-4669, hsa-miR-324-3p, hsa-miR-98-5p, hsa-miR-6877-3p, hsa-miR-6768-5p, hsa-miR-640, hsa-miR-431-5p, hsa-miR-6720-5p, hsa-miR-3170, hsa-miR-3680-3p, hsa-miR-3121-3p, hsa-miR-4649-5p, hsa-miR-16-5p, hsa-miR-526b-3p, hsa-miR-3157-5p, hsa-miR-29b-3p, hsa-miR-6514-3p,
hsa-miR-122-5p, hsa-miR-5683, hsa-miR-17-5p, hsa-miR-576-3p, hsa-miR-4643, hsa-miR-548ay-5p, hsa-miR-339-5p, hsa-miR-3663-5p, hsa-miR-3138, hsa-miR-663b, hsa-miR-4468, hsa-miR-558, hsa-miR-4692, hsa-miR-450a-1-3p, hsa-miR-548d-3p, hsa-miR-4659b-5p, hsa-miR-1183, hsa-miR-494-3p, hsa-miR-6879-3p, hsa-miR-501-5p, hsa-miR-10b-5p, hsa-miR-6843-3p, hsa-let-7b-3p, hsa-miR-3714, hsa-miR-8485,
hsa-miR-877-5p, hsa-miR-628-5p, hsa-miR-4297, hsa-miR-548bb-3p, hsa-miR-200a-3p, hsa-miR-125a-5p, hsa-miR-3660, hsa-miR-3137, hsa-miR-6818-5p, hsa-miR-105-5p, hsa-miR-548ap-3p, hsa-miR-4789-5p, hsa-miR-8063, hsa-miR-137-3p, hsa-miR-25-3p, hsa-miR-595, hsa-miR-3155a, hsa-miR-548au-5p, hsa-miR-6513-5p, hsa-miR-3143, hsa-miR-627-5p, hsa-miR-5694, hsa-miR-5698, hsa-let-7c-5p, hsa-miR-361-5p,
hsa-miR-518a-5p, hsa-miR-548i, hsa-miR-4766-5p, hsa-miR-19b-3p, hsa-miR-6852-5p, hsa-miR-181a-5p, hsa-miR-651-3p, hsa-miR-335-5p, hsa-miR-548c-3p, hsa-miR-924, hsa-miR-4774-5p, hsa-miR-548am-5p, hsa-miR-3681-3p, hsa-miR-8060, hsa-miR-223-5p, hsa-miR-4635, hsa-miR-3606-3p, hsa-miR-548c-5p, hsa-miR-10b-3p, hsa-miR-411-5p, hsa-miR-196b-5p, hsa-miR-8054, hsa-miR-6729-5p, hsa-miR-367-5p, hsa-miR-527,
hsa-miR-764, hsa-miR-6895-3p, hsa-miR-4504, hsa-miR-4708-5p, hsa-miR-564, hsa-miR-939-3p, hsa-let-7f-5p, hsa-miR-891a-3p, hsa-miR-601, hsa-miR-888-5p, hsa-miR-1304-3p, hsa-miR-224-5p, hsa-miR-93-5p, hsa-miR-6501-5p, hsa-miR-495-3p, hsa-miR-27a-3p, hsa-miR-193b-5p, hsa-miR-335-3p, hsa-miR-675-3p, hsa-miR-296-3p, hsa-miR-1228-3p, hsa-miR-548ap-5p, hsa-miR-6748-5p, hsa-miR-615-3p, hsa-miR-548j-5p,
hsa-miR-3934-5p, hsa-miR-6805-5p, hsa-miR-138-5p, hsa-miR-30d-5p, hsa-miR-331-3p, hsa-miR-3657, hsa-miR-6512-3p, hsa-miR-208b-5p, hsa-miR-4668-5p, hsa-miR-6794-5p, hsa-miR-548o-5p, hsa-miR-302b-5p, hsa-let-7e-5p, hsa-miR-374a-5p, hsa-miR-3672, hsa-miR-5682, hsa-miR-936, hsa-miR-590-3p, hsa-miR-3178, hsa-miR-548ad-5p, hsa-miR-6893-5p

microRNA set: erythrocyte differentiation (GO:0030218)
